# TFAM

Organism: Homo sapiens
Source: miEAA, NPInter mature

microRNAs (146):
- hsa-miR-106a-3p
- hsa-miR-106b-3p
- hsa-miR-1206
- hsa-miR-122-3p
- hsa-miR-1255a
- hsa-miR-1255b-5p
- hsa-miR-1264
- hsa-miR-1287-5p
- hsa-miR-1297
- hsa-miR-1305
- hsa-miR-130a-3p
- hsa-miR-130b-3p
- hsa-miR-132-3p
- hsa-miR-136-3p
- hsa-miR-138-1-3p
- hsa-miR-140-3p
- hsa-miR-141-3p
- hsa-miR-142-3p
- hsa-miR-154-3p
- hsa-miR-15a-3p
- hsa-miR-181b-3p
- hsa-miR-182-3p
- hsa-miR-1827
- hsa-miR-186-3p
- hsa-miR-18a-3p
- hsa-miR-18b-5p
- hsa-miR-1914-3p
- hsa-miR-193b-3p
- hsa-miR-194-5p
- hsa-miR-1972
- hsa-miR-1976
- hsa-miR-200a-3p
- hsa-miR-202-3p
- hsa-miR-2053
- hsa-miR-20b-3p
- hsa-miR-211-3p
- hsa-miR-2116-3p
- hsa-miR-214-3p
- hsa-miR-221-3p
- hsa-miR-23a-3p
- hsa-miR-23b-3p
- hsa-miR-23c
- hsa-miR-26a-2-3p
- hsa-miR-26b-3p
- hsa-miR-29a-3p
- hsa-miR-29b-1-5p
- hsa-miR-29b-2-5p
- hsa-miR-29c-3p
- hsa-miR-301a-3p
- hsa-miR-301b-3p
- hsa-miR-302a-3p
- hsa-miR-302b-3p
- hsa-miR-302d-3p
- hsa-miR-302e
- hsa-miR-3065-3p
- hsa-miR-30a-3p
- hsa-miR-30b-3p
- hsa-miR-30c-1-3p
- hsa-miR-30d-3p
- hsa-miR-30e-3p
- hsa-miR-3119
- hsa-miR-3128
- hsa-miR-3143
- hsa-miR-3163
- hsa-miR-330-3p
- hsa-miR-335-3p
- hsa-miR-340-3p
- hsa-miR-340-5p
- hsa-miR-362-3p
- hsa-miR-3666
- hsa-miR-369-3p
- hsa-miR-372-3p
- hsa-miR-373-3p
- hsa-miR-374a-3p
- hsa-miR-377-3p
- hsa-miR-379-3p
- hsa-miR-384
- hsa-miR-409-5p
- hsa-miR-410-3p
- hsa-miR-411-3p
- hsa-miR-421
- hsa-miR-424-3p
- hsa-miR-425-3p
- hsa-miR-4261
- hsa-miR-4262
- hsa-miR-4282
- hsa-miR-4289
- hsa-miR-4295
- hsa-miR-452-3p
- hsa-miR-454-3p
- hsa-miR-4644
- hsa-miR-483-3p
- hsa-miR-486-3p
- hsa-miR-487a-3p
- hsa-miR-490-3p
- hsa-miR-491-3p
- hsa-miR-494-3p
- hsa-miR-495-3p
- hsa-miR-498-5p
- hsa-miR-499a-3p
- hsa-miR-500a-3p
- hsa-miR-500b-5p
- hsa-miR-501-3p
- hsa-miR-502-3p
- hsa-miR-511-5p
- hsa-miR-513a-3p
- hsa-miR-519d-3p
- hsa-miR-520a-5p
- hsa-miR-520b-3p
- hsa-miR-520c-3p
- hsa-miR-520d-5p
- hsa-miR-520e-3p
- hsa-miR-526b-3p
- hsa-miR-543
- hsa-miR-548d-3p
- hsa-miR-548l
- hsa-miR-548n
- hsa-miR-548t-5p
- hsa-miR-548x-3p
- hsa-miR-551a
- hsa-miR-5590-3p
- hsa-miR-568
- hsa-miR-569
- hsa-miR-570-3p
- hsa-miR-576-3p
- hsa-miR-582-3p
- hsa-miR-587
- hsa-miR-589-3p
- hsa-miR-590-3p
- hsa-miR-603
- hsa-miR-626
- hsa-miR-640
- hsa-miR-646
- hsa-miR-664a-3p
- hsa-miR-7-1-3p
- hsa-miR-7-2-3p
- hsa-miR-7153-5p
- hsa-miR-761
- hsa-miR-767-3p
- hsa-miR-769-3p
- hsa-miR-802
- hsa-miR-891b
- hsa-miR-924
- hsa-miR-93-3p
- hsa-miR-944
- hsa-miR-96-3p
